Organism: Homo sapiens
Source: Enrichr library Rummagene signatures
Set type: gene sets mined from supplementary tables of open-access papers
Resource: https://rummagene.com/

Labelled down (1133):
ADHFE1, CHRM2, BTG3, TLCD4, BCKDHB, C7, LRRFIP1, FAM120A, CPNE4, DSTN, GHITM, RAB6D, LMO7, BCO2, MET, LNX2, RADX, AGL, BMP7, NEURL1B, ADAMTSL1, OXR1, DGKH, FAM161A, TNNI1,
DDI2, PPIC, DCBLD2, PRDM16, G3BP2, ATAD2, ITGA10, RALYL, ATPSCKMT, PDE4DIP, TMEM64, CAV3, ACADSB, KPNA4, HERC6, SFRP2, UBE2W, NAA30, JAK2, LARP7, NEBL, ZNF780A, KLF12, ZFP3, DARS2,
DOK4, DZIP3, ANK3, PAM, MT-ND6, TRIAP1, WWP1, IFI35, AKR1C1, HACD1, XIRP2, MT-CYB, ZNG1E, DRC4, MT-ND2, DIS3L, ROPN1B, MSS51, TUSC3, SLC35F5, OSBPL3, MYH6, DCPH1, BBS9, MTFR1L,
CLU, FANCL, PAQR9, SEPTIN7, GM2A, RMDN2, LRRC39, HSPA4L, XIAP, WWTR1, RCAN2, PDZD2, TCP11L2, GJA3, ROPN1, SSX2IP, CPEB4, RIDA, GPD1, TXNIP, GNAO1, PLAAT3, PHACTR1, FGD4, RBMX2,
SESN1, RUNX2, TBC1D1, FAABTP, GSAP, CEP83, GSTM4, RBM7, CREM, PRDX3, HIPK3, ANKRA2, RAB27A, SLC30A1, CTDSPL, LPCAT4, MAT1A, SEC14L5, KCNIP2, NLGN1, RCHY1, FKBP3, RAPGEF4, PPP1R9A, ACE2,
REXO2, PURA, USP13, AMPH, ZFP36L1, PEG10, USP46, PHKB, THSD7A, CDC42SE2, XPO4, NCOA2, DYNLL2, STEAP2, CROT, FECH, RAB3IP, MPP7, F3, RIOK3, TSPAN5, ACSL3, ANKRD33B, PTGR3, SH3BGRL,
ARMH3, IKZF5, S100A6, SAMHD1, TRDN, MYOM1, BNIP2, MAPK4, ARTN, CRLS1, PPP1R13B, RNF43, RRAS2, RASGRP3, PTGR2, RGN, FITM1, SIX4, PTDSS1, NTPCR, SYTL3, DAG1, ANO6, SUSD5, HECW2,
PITPNB, SNX3, EXPH5, APOBEC2, MBNL1, SOCS6, DAB1, SYNM, POLR3GL, COL19A1, MYZAP, MICU2, PFKP, MCC, FNDC5, ARHGEF6, PPP4R2, SGCB, SMYD1, EIF1, FHIP1A, SRP9, CASQ2, PXMP4, RRAD,
BIRC8, KLHDC2, ACTN3, PM20D2, MAPKAPK3, UBE2B, TENT4B, CA8, ADAMTS19, ALDH5A1, HS6ST3, GLUD1, MARCHF5, ZNG1B, LTBP2, ARG2, CAPRIN2, ELP4, EPB41L3, PDE1A, LRRC49, RABGAP1L, AMER1, SAT1, YAF2,
HOXB2, HCN4, GSTM2, ALAS2, WSCD1, SLC30A5, PCGF5, TTC33, SLC14A1, NKIRAS1, ZNF664, DOK6, ATOSA, LDAF1, KAT2B, AASS, HEY2, EML1, MTUS1, MYO5C, CHMP4BP1, STK33, GPRASP1, SOBP, PPP1R1A,
EGF, DDB2, C4A, LBH, VAMP4, DR1, SH3BGR, ZXDB, PPFIA2, PCGF6, B3GNT7, PPM1B, TRIM63, ZNF385B, ADRB2, P2RY14, LDB3, SLC39A8, MEIS2, HMGN5, SRSF1, ACTN2, CLYBL, NIPSNAP2, KCNS3,
CEP162, A2M, LAMA4, LOXL4, PGM5, TINCR, EPM2AIP1, PPFIA4, CSTF2, UBE2E1, PCYT1B, FDX1, KIAA0319, SLC1A2, TMTC1, CAB39L, MOB1A, GSN, TMEM47, SLC1A4, NALF1, CISH, DAPL1, LZIC, CMYA5,
TBL1XR1, PRRT4, MNAT1, YIPF4, LACTB2, ICA1, UBR3, CPEB2, DNAJC6, FIGN, ENPEP, IER3IP1, QKI, CACNA2D1, AMY2B, PAG1, TSPAN32, FEM1C, CHN1, UBL3, ACADL, TRMT1L, GTF2I, MGLL, PRKAR1A,
CNTNAP3B, ANTXR2, HIBADH, ARHGAP31, SH3D19, WSCD2, SLC25A30, EXOC5, POPDC1, MYADML2, CKM, NFE2L1, NUDT21, RNF11, POLI, TBX2, FPGT, PHYH, SGCA, MYL2, GTF3C6, FAM3C, DENND1B, CMC1, CPNE3,
TRIM2, PRKAR2B, RAB2A, SGCE, MSI2, OTUD1, MARCHF7, INTS6L, ARMC1, FHL2, PTCHD4, FAM13B, STC1, SUSD2, CDIN1, SLC5A1, SMAD9, PABPC5, MTRES1, AMY2A, ADCY2, GRIA3, S100A4, BIK, GPR39,
CKMT2, AUH, PHF10, DGAT2, SCN4B, CASP9, TMEM163, FGF7, ACACB, SLC25A46, H2AC4, ABCA5, FBXL3, CX3CR1, SELENBP1, TESC, GALNTL6, AMHR2, SLC25A21, PIK3CA, CEBPZOS, CSNK1A1, AKR1C2, GALNT1, CDH20,
TCEAL1, GPR183, KLHL28, CAPZA2, LYSMD3, ZNF780B, FSD2, ART3, BLTP1, BCAP29, ASB15, PRKACA, PAQR5, ADAMTS14, NRIP1, LAPTM4A, PPP2R3A, PCYOX1, CLIP4, MGAT4A, PHIP, SMIM19, DRC8, GPR37, GPAT3,
RBX1, VEGFC, IFT80, TJP2, ID1, PPP2R5A, ME1, RAB18, GAREM1, NOAZFP, PGGT1B, FSD1L, PPP1R2, MGAT4C, MAPK10, KPNA3, MAP3K7, PGAM2, CLOCK, PYGM, PIGN, CRYBG3, MIMS2, SLC30A3, SRP14,
SPATA7, EYA1, SELENOP, UNCX, CTNNBIP1, TIMP3, CALCOCO2, FTH1, MT-ND4L, ZMAT3, IGBP1, DLC1, RCSD1, PSMB9, ASB10, CNTNAP3C, PLEKHG1, ZNG1C, SAR1A, PACSIN3, LNPEP, CYB5R4, MOB4, RTN2, SNCA,
SDCBP, OXCT1, TSPAN7, SORCS1, CHCHD7, TENT5C, PTGFRN, MFSD11, FAM47E, DES, SERPINI1, SOD2, HIGD1A, PRIMA1, ID2, SKA2, ARAP2, ZYG11B, NFATC2, AMY1A, INAFM2, TMEM106B, BEX1, ZNF148, HYCC2,
DECR1, RAB6A, MTURN, MAPRE3, TDRD3, ATP2A2, GLUD2, LGALS8, GPR63, SGMS1, ENPP4, ZNG1A, PABIR2, IFIT1, SYPL2, LMOD2, IFTAP, TRIM55, KTN1, TNFRSF19, SERBP1, DHTKD1, DCUN1D1, ACAT1, PLIN4,
GABRA4, RASSF3, SCAMP1, MVK, MCCC2, SAMD11, LDHA, RB1, SIRPA, ZFR, SORBS1, RFK, EPM2A, CREBL2, NT5DC2, AFF1, PRSS50, TATDN3, KPNA1, FBXO22, PCDHAC1, PLEKHA4, COMMD3-BMI1, XIRP1, PLEKHA3,
OSBP2, ADGRG2, PDK3, BRINP2, PMP22, LDHB, TRIM33, FRMD5, TMEM182, TFRC, IFIT1B, CTXND1, PCARE, GFM1, SMAD5, KLHL40, PPP1CB, OLFML2A, FAM162A, PDE6D, AMY1C, TNFAIP8, PDYN, DPYSL5, DHFR2,
PTPN3, ECHDC2, COX11, TMEM176A, NEK7, HMGN3, YTHDF3, PBX1, GGCT, APOOL, HERC3, ACAD11, XPNPEP3, PCMTD1, ZRANB2, MOCS2, SEMA3G, HINT3, NUDT6, ZNRF2, PTGER3, YPEL2, UBXN2A, PDHA1, RMI2,
PPM1K, FH, RMDN1, TMEM245, MAT2B, EMILIN2, ITM2B, PJA2, KCNIP4, NDFIP1, CPS1, HSPA9, PPP1R2P1, SLC16A1, PALD1, NUCB2, KLHL23, TSLIG3A, LGI4, TAFA2, CAMK2A, WASHC4, NASP, UBE2A, ARMCX3,
GUCY1A2, PPP1R1C, ELAVL2, EGLN1, STARD4, EFHC2, SCOC, PDSS2, KCTD9, RALGPS2, CLIC4, BRINP3, MT-ND4, TMEM127, ASB11, FABP3, HSPB2, TNMD, MEF2A, CPT1B, PPP1CC, IFT74, CNKSR3, PAQR3, PHKA2,
PLPP7, GSTM3, KLHL31, CA14, TMEM176B, ANK1, GNA12, KBTBD8, BDH1, PLXNA4, MT-ND5, LDLRAD4, PLCXD3, CRYZ, COPS2, PGM1, SPOCK3, CLCN4, PGRMC2, CACNA1G, ZNF280D, ATP8A2, RBBP8, DESI2, MYPN,
SOWAHC, POLR2M, PAIP2B, EMB, BTBD1, ACAA2, WDR31, MBOAT2, RAB14, CIBAR1, ALDH6A1, DTWD2, DEK, SLC2A12, HTATSF1, FGF10, ABCC9, RNPC3, RYR2, PPTC7, AIG1, TSPAN9, RTL8C, COBLL1, TGFBR3,
SLC25A37, NHLRC2, SH3RF2, CDC14C, ATPAF1, PTGES3, SLC4A4, VWA5A, PMPCB, SH3BGRL2, AKR1C4, SIRT5, ACTC1, ETNPPL, TDP2, ALDH1L1, CAPN3, FAM13A, CORO2B, NAPG, TMEM167B, FAM47E-STBD1, ADSS1, ASPH, VDAC3,
RNF217, MRPL15, DNAJB4, TCEA3, FKBP5, CTNNAL1, DPY19L4, SUZ12, STX7, PROS1, DIAPH2, STMP1, EIF1AX, PLCD4, RDX, GALNT16, DYSF, KCNJ5, CHML, EIF5A2, KLHL13, BMI1, MSRA, TMOD1, HSD17B4,
PPA2, PRSS35, SRL, FUNDC1, CYFIP2, PPARD, CDH10, TMEM263, STEAP3, MAOB, NUDT12, RAB6C, LIN9, NNT, PCDHAC2, VWC2, IFT88, PCNP, SV2B, ZNF436, NPY5R, MOG, CHD5, GCOM1, TMEM150C,
SUCLG2, RADIL, CAB39, SMTN, MAP3K5, ADCY9, SPOCK1, CNTNAP3, CPNE5, LGALS3, IRF6, NAMPT, ADGRD1, STYX, NCKAP1, CD36, CAP2, CDC73, FAM241A, RAB4A, MYL3, HLF, ARHGAP20, PDHX, DYNLT1,
ADI1, HNRNPH2, C1QL1, NIPSNAP3A, LNPK, TMEM41B, EFNB3, PRRG1, LIN7A, PLD1, CORIN, PDGFD, FAM222A, NTN4, KCNQ3, AK4, NUFIP2, AMY1B, NUDT19, TFDP2, SPAG16, REEP3, DIPK1A, XK, ARHGAP29,
ADORA2B, TECRL, CNOT6L, CHMP4B, CYP1A1, FBLIM1, DIRAS1, DNAJB9, MCCC1, KCNN2, MLF1, PERP, RIPPLY2, STRIP2, PRKAG2, TMEM121B, ACADM, MAGED2, KCNQ5, BMP5, SNX22, CFC1B, TSTD1, LSMEM2, FBH1,
MRPS9, SLC15A2, GPR180, IGSF9B, RASSF9, CCDC9B, EID1, ALDH4A1, CCNG1, PARP1, PNCK, RASSF8, CNOT11, C1GALT1, ALAD, ENTREP1, SH3KBP1, KCTD3, SLC8A1, IAH1, ADCY5, EIF3J, NR3C1, ITGAV, DHFR,
SCN3A, PNPLA8, SAV1, TMEM65, PIK3C2B, ZDHHC2, NIPSNAP3B, RWDD4, ATP5F1A, TAF9B, NDRG4, VPS36, LRIF1, SEMA6D, KIF21A, EIF1AY, F10, KIDINS220, SLC25A36, RNF144B, MT-CO3, PLPBP, PARVB, PLN, P4HTM,
EDNRB, C4B_2, REEP5, CDC14B, MMUT, NUDT4, UBE2G1, ABHD18, CMBL, MT-ATP6, IGBP1C, COX6C, FAM20A, TGM2, ESRRG, ALPK2, EIF4B, GLCE, GPR155, JAZF1, SIX1, LUC7L2, TUB, UBE2Q2, DCAF6,
CIRBP, CLEC2D, SUGCT, RBP7, FBXO9, HDHD2, VWA8, PPM1L, PRKCH, SYNJ2BP, PGR, GCNT2, PTPRK, NAP1L2, SEMA6A, EPS8L2, NDFIP2, PARM1, SYT13, TMEM123, MYOM3, FBXO40, KLHL41, ASTN1, LMO4,
ERBB3, PDE11A, DOCK3, HOMER2, SCAI, TEAD1, ADK, PAFAH1B1, KLHL38, HMGCLL1, AK4P3, UBR7, RBM24, ATXN1, FAM13C, EEA1, GAS2, AP1S2, SLC44A1, RIMOC1, CACNB2, COL11A2, PPP2R5C, ETFRF1, ZBED5,
THSD4, CETN2, KLHDC7A, BDH2, NARS2, COX6A2, LPL, ITLN2, MARK1, FGL2, GOLIM4, OSTF1, EEIG2, FGF13, ZNG1F, LRBA, UBR1, RASD2, MYLK3, ISOC1, CTNNA3, RCBTB1, DLAT, USH1C, ZXDA,
EMP2, FBXL17, VIPR2, TNIP2, ITPK1, ACSF2, SPOCK2, ATP2B4, MYL7, PDE1C, ABLIM3, CYCS, LIFR, SGPP2, AMACR, ACSL1, PUDP, DENND5B, NDUFA5, UACA, CACYBP, SPHKAP, SNX4, MT-ATP8, ZFP90,
GAB1, BRMS1L, ATP5PF, VEGFA, BNIP3, SNAP91, PREX2, PPP1R3A, LIX1, PHYHIPL, PPP1R3C, LHFPL2, MT-CO1, PHACTR2, CLVS2, NIPAL2, MEGF11, ARRDC4, ARMCX5-GPRASP2, SEC23A, C1QTNF1, MTPN, SLC41A1, MRPS18C, CFC1,
TTC39A, RTN4RL1, PDE8B, BPNT2, ITM2A, GPRASP2, PDK1, UBE2E2, YY1, ITLN1, KLHL7, SLC16A7, CPEB3, LAMB2, C4B, FAR1, TMEM170B, LRRC10, NKX3-1, LPIN1, ZNF667, HADHB, MT-ND1, SNX6, PCYT1A,
MYOM2, TIMM9, ANK2, TMLHE, PKN2, ERBB4, H2AC8, SYNE2, HSDL2, HS3ST3A1, ETFDH, NHSL2, CASD1, PPP1R2B, DGKB, SHOC2, HADH, PROX1, ADAMTS3, ANKRD13A, GPD1L, P2RY1, MB, SLC27A6, RTL8B,
MOSPD1, RTL8A, SNX7, ATG4A, CWF19L2, NRP1, NFYB, PDE4D, SSR3, KLHL3, EEF2K, LAMA2, LAMTOR5, AKR1C3, BEX2, RILPL1, GPRIN3, ARL8B, AGPS, SYPL1, TBC1D8, NDUFB5, UNG, MTERF2, VCAM1,
LYRM7, MTCH1, GNG10, B3GALT2, PKIA, UBE2D1, ADAM22, MAPRE2

Gene list: PMC9860080-mmc2.xlsx-DEGs Down In TTNtv-LMOD3
Study: PMC9860080
